STRAP (Homo sapiens): relations recorded in MSigDB transcription factor motif sets

STRAP has its expression controlled by GTF2A1; GTF2A2.